Gene set: HP_BIFID_NASAL_TIP
Species: Homo sapiens
Database: MSigDB 2026.2.Hs, Human Phenotype Ontology
Description: Bifid nasal tip. A splitting of the nasal tip. Visually assessable vertical indentation, cleft, or depression of the nasal tip. [https://orcid.org/0009-0006-4530-3154, PMID:19152422]
Exact source: HP:0000456

Members (20):
- ALX3 (ALX homeobox 3)
- ALX4 (ALX homeobox 4)
- ATP6V1B2 (ATPase H+ transporting V1 subunit B2)
- BCOR (BCL6 corepressor)
- CDH11 (cadherin 11)
- CPAP (centrosome assembly and centriole elongation protein)
- EFNB1 (ephrin B1)
- FREM1 (FRAS1 related extracellular matrix 1)
- FRMPD4 (FERM and PDZ domain containing 4)
- FZD2 (frizzled class receptor 2)
- H4C3 (H4 clustered histone 3)
- HNRNPK (heterogeneous nuclear ribonucleoprotein K)
- HSPA9 (heat shock protein family A (Hsp70) member 9)
- KAT6A (lysine acetyltransferase 6A)
- NAA10 (N-alpha-acetyltransferase 10, NatA catalytic subunit)
- NEK1 (NIMA related kinase 1)
- RNU4-2 (RNA, U4 small nuclear 2)
- SCNM1 (sodium channel modifier 1)
- TBC1D32 (TBC1 domain family member 32)
- ZSWIM6 (zinc finger SWIM-type containing 6)
